Organism: Danio rerio
Source: Gene Ontology annotations
Aspect: biological process
Evidence codes: IBA biological aspect of ancestor; ISS sequence or structural similarity

Genes annotated directly (1):
- supv3l1 (SUV3-like helicase): involved in, ISS; IBA

Further genes annotated to more specific terms (3):
- trnt1 (tRNA nucleotidyl transferase, CCA-adding, 1)
- elac2 (elaC ribonuclease Z 2)
- angel2 (angel homolog 2 (Drosophila))

GO term: mitochondrial RNA 3'-end processing
Any process involved in forming the mature 3' end of an RNA molecule transcribed from a mitochondrial genome; occurs in the mitochondrion.
Identifier: GO:0000965
Parent terms: is a mitochondrial RNA processing; is a RNA 3'-end processing
Child terms with annotated genes: mitochondrial mRNA 3'-end processing (1); mitochondrial tRNA 3'-end processing (2)
